MYB (MYB proto-oncogene, transcription factor)
Homo sapiens, ChEA3 tissue library, prostate

Content: genes co-expressed with the factor in samples of this tissue

Co-expressed genes (300):
USP3, OR2A4, CFAP47, TRGV8, KRT18P31, XXBAC-BPG32J3.20, RP11-255H23.2, RFX6, RP11-260N14.1, MGAM2, ZNF738, TRIM26BP, MGAM, ADH1B, RAB44, HOXA4, AC005255.3, WRN, ACYP2, PA2G4P4, CTD-2083E4.5, SLC10A5, UBXN8, SAPCD1, TRBV27,
TRGV2, ADCY10P1, OR52E4, ZC3H12B, RP5-1059H15.1, GNRHR, TDH, STS, GPR146, L3MBTL3, TRIL, TRGV10, AC005176.2, HERC2P4, HCG22, RNF32, HCG9P5, STPG2, CTC-250P20.2, KCTD16, PXT1, OR52E7P, CCDC180, DEFB109A, EIF2AK3,
NUS1P2, BMS1P2, OR52T1P, LRRC37A15P, OR52Q1P, BAALC, CALHM6, HCG27, RPL23AP87, CCDC192, CREB1, OR11J5P, PRSS51, SLC22A4, XXBAC-BPG181B23.6, OSTN, RP4-777O23.3, FMR1NB, OR52B5P, ANKRD18CP, ERCC8, ADH1A, ZNF518A, FAM184A, TLR2,
RPL23AP1, PNMA5, RASA4DP, NFYAP1, MYOZ3, ULK4, FAM91A1, RP11-345F18.1, SPATA31C2, SHQ1, OR52E5, PHF3, CASP8AP2, HOXA6, RPL7P52, TP53TG3D, RP11-55J15.2, SLC38A3, ZNF254, PEX1, RP1-131F15.2, OR8B8, TSTD3P, VPS13B, MTTP,
RP11-815J4.6, FDPSP7, UBE3AP2, CD99P1, ZNF701, NSUN6, ADH1C, RP11-848G14.2, HTR2A, PARGP1, ENPP7P4, RP11-113C12.4, CTD-2666L21.1, MAP3K1, FBXL13, ATP2B3, MCPH1, PRIM2, DISC1, RP11-726G1.1, OR8D1, TTN, NSMCE2, ZNF726, ZNF880,
RBM20, HMBOX1, PDXDC1, AP000304.12, OR8B3, MRPL42P4, AC073464.7, PDXDC2P, CR848007.2, RP11-407P15.1, ACSM3, SPOPL, C3orf85, YTHDF3, CYP2G1P, SMIM31, POLR1HASP, OR52N1, QRSL1P1, GS1-259H13.13, CCPG1, SMIM8, GCK, CSH2, CTXND1,
HNRNPA1P53, TMEM247, KCNJ13, TMC3, ZNF550, CEP164P1, TUNAR, SUZ12P1, OR52H2P, VNN2, HNRNPCP7, NKAPP1, HSD17B13, CASP8, AKR1C8, KRT8P46, BMS1P7, ADGRE1, ZNF80, UGT2A3, RP11-119D9.4, ARHGAP18, LDC1P, H1-12P, AGAP7P,
SPDYE18, RP11-295P9.13, RP11-163E9.2, MALRD1, RP4-809F18.1, SPTLC1P1, GABPB1, RP11-345K9.3, RP11-211G3.2, CSNK1G1, OR52N4, KRT8P33, CD48, SUGT1P3, RP11-392E22.5, SCAMP1, MOXD2P, KIF27, TSSK1B, FAM91A3P, CLDN34, CTB-161M19.2, KIAA0040, NUP210P3, NFATC3,
DUXAP8, RP11-212P7.1, ECT2L, ZNF267, VDAC1P8, RP11-206L10.8, RP11-15H20.8, SLC6A21P, RP11-157L3.6, FAM86HP, ANKFN1, DRICH1, ARPP21, SIGLEC22P, RP13-210D15.9, ZNF43, TMEM161B, INHCAP, LIMS1, GS1-124K5.8, BPIFB9P, PKD1L3, IFITM4P, OR2A1, RPL23AP51,
RP11-1223D19.1, GPAA1P1, FGF10, NPFFR2, ESRRAP2, UBR5, LRRC37B, DEFB109D, ZNF718, CR1, OR51K1P, AC092835.2, CHST4, PGA5, RP11-166N6.3, CLCP1, LEFTY2, LGALS17A, RP11-343C2.9, ENPP7P3, CDX1, WEE2, RP11-303G3.6, PFN1P3, RP11-605P22.1,
RP11-697N18.3, OR2A9P, ZNF512, RP11-597A11.4, XX-FW81066F1.2, UGT1A9, AC090774.2, RP11-141C7.2, MTURN, RP11-1221G12.2, RP11-100G15.12, ABCB1, ALPI, RP11-343C2.7, REG3A, SEC16B, RP11-403F21.4, AC025263.3, CSH1, STAB2, CYP4F25P, DEFB109B, FAM238B, ANTXRLP1, RP11-402G3.5,
PARP4P3, SLC71A3P, LINC00674, RP11-15B24.3, OR52E8, CYP4A26P, PPP1R2P1, ABCB4, AC093063.2, CTD-2313N18.7, GLUD1P6, AC004381.8, RP11-433C9.3, PDE4DIPP4, RPL23AP53, CTD-2547E10.6, AP002884.2, PSPC1P1, ADAD2, DEFB131A, HAPSTR1, RP11-586K12.13, RP11-236F9.2, BMS1P1, RP11-192I24.1
